Relations of Homo sapiens ARMC9 in curated interaction databases, through Pathway Commons

ARMC9 interacts with APP (BioGRID) [PMID 21832049]; BTNL9 (BioGRID) [PMID 33961781]; CFTR (IntAct) [PMID 35156780]; CMTM5 (IntAct/BioGRID) [PMID 25416956]; CRTAP (BioGRID) [PMID 22863883]; CTSC (BioGRID) [PMID 22863883]; DPP8 (BioGRID) [PMID 22863883]; EPHA1 (IntAct/BioGRID) [PMID 28514442, 33961781]; GPR17 (BioGRID) [PMID 33961781]; KLHL8 (IntAct/BioGRID) [PMID 32296183]; NPLOC4 (BioGRID) [PMID 22863883]; PRKN (BioGRID) [PMID 35256949]; PRPS2 (BioGRID) [PMID 22863883]; RNF133 (BioGRID) [PMID 33961781]; S100P (BioGRID) [PMID 33961781]; SIAH1 (IntAct/BioGRID) [PMID 25416956]; TMEM167B (BioGRID) [PMID 33961781].